Organism: Homo sapiens
Source: Probes & Drugs

Targets (4):
- PSMD14 (proteasome 26S subunit, non-ATPase 14): biochemical pActivity 5.85
- MAPT (microtubule associated protein tau): biochemical pActivity 4.5
- AMPC: biochemical pActivity 6.2
- LMNA (lamin A/C): biochemical pActivity 4.9

Compound: PD232803
